aspiration pneumonia
Xenopus tropicalis, Alliance of Genome Resources disease annotations

A bacterial pneumonia which is an acute pulmonary inflammatory response that develops after the inhalation of colonized oropharyngeal material containing bacteria. It is seen in individuals with dysphagia and gastric dysmotility. The disease has symptom tachypnea and has symptom cough.

Identifier: DOID:0050152
Synonyms: acid aspiration syndrome; aspiration pneumonias; gastric acid aspiration syndrome
Parent terms: is a bacterial pneumonia
Evidence codes: IEA electronic annotation

Associated genes (6):
- ace (angiotensin I converting enzyme): implicated via orthology, IEA based on ACE (Hsa)
- cxcl2 (C-X-C motif chemokine ligand 2): marker via orthology, IEA based on Cxcl1 (Rno)
- cxcl8a.2 (C-X-C motif chemokine ligand 8a gene 2): marker via orthology, IEA based on Cxcl2 (Rno)
- cxcl8b.2 (C-X-C motif chemokine ligand 8b gene 2): marker via orthology, IEA based on Cxcl2 (Rno)
- edn1 (endothelin 1): marker via orthology, IEA based on Edn1 (Rno)
- tnf (tumor necrosis factor): marker via orthology, IEA based on Tnf (Rno)
